positive regulation of mitotic cell cycle phase transition
Xenopus tropicalis, Gene Ontology annotations

Any process that activates or increases the frequency, rate or extent of mitotic cell cycle phase transition.

Identifier: GO:1901992
Synonyms: up regulation of mitotic cell cycle phase transition; up-regulation of mitotic cell cycle phase transition; upregulation of mitotic cell cycle phase transition
Parent terms: is a positive regulation of mitotic cell cycle; is a positive regulation of cell cycle phase transition; is a regulation of mitotic cell cycle phase transition
Regulates: positively regulates mitotic cell cycle phase transition
Child terms with annotated genes: positive regulation of G2/M transition of mitotic cell cycle (4); positive regulation of mitotic metaphase/anaphase transition (6); positive regulation of G1/S transition of mitotic cell cycle (6)
Aspect: biological process
Evidence codes: ISS sequence or structural similarity

Genes annotated directly (1):
- cul3 (cullin 3): acts upstream of or within, ISS

Further genes annotated to more specific terms (15):
- anapc7 (anaphase promoting complex subunit 7)
- cdc25c (cell division cycle 25C)
- anapc11 (anaphase promoting complex subunit 11)
- anapc5 (anaphase promoting complex subunit 5)
- XB5832479 (provisional ortholog of cell division cycle 25C)
- cdc23 (cell division cycle 23)
- cdc25a (cell division cycle 25A)
- mtbp (MDM2 binding protein)
- ccnd1 (cyclin D1)
- ccne1 (cyclin E1)
- ripply2 (ripply transcriptional repressor 2)
- ccne2 (cyclin E2)
- ccndx (cyclin Dx)
- cdc16 (cell division cycle 16)
- cdc25b (cell division cycle 25B)
